Neutropenia
Homo sapiens, Harmonizome dataset ClinVar Gene-Phenotype Associations 2025

Link: https://www.ncbi.nlm.nih.gov/medgen/163121
Set type: phenotype
Association: gene-phenotype associations by crowd-sourced curation
Measurement: genetic association by literature curation

Genes (8):
- SRP54 (signal recognition particle 54)
- PIKFYVE (phosphoinositide kinase, FYVE-type zinc finger containing)
- GFI1 (growth factor independent 1 transcriptional repressor)
- ELANE (elastase, neutrophil expressed)
- CLPB (ClpB family mitochondrial disaggregase)
- TCIRG1 (T cell immune regulator 1, ATPase H+ transporting V0 subunit a3)
- VPS13B (vacuolar protein sorting 13 homolog B)
- SEC61A1 (SEC61 translocon subunit alpha 1)
